# prenyl diphosphate synthase activity

Organism: Schizosaccharomyces pombe
Source: Gene Ontology annotations
Aspect: molecular function
Evidence codes: IEA electronic annotation

Catalysis of chain elongation of prenyl diphosphate substrates via one or more condensation reactions with isopentenyl diphosphate to generate linear polymers with defined chain lengths.

Genes annotated directly (1):
- dps1 (decaprenyl diphosphate synthase subunit Dps1): enables, IEA

Further genes annotated to more specific terms (5):
dlp1, fps1, nus1, rer2, spo9

Identifier: GO:0120531
Synonyms: IPPS activity; isoprenyl pyrophosphate synthase activity
Parent terms: is a prenyltransferase activity
Child terms with annotated genes: geranylgeranyl diphosphate synthase activity (2); (2E,6E)-farnesyl diphosphate synthase activity (2); ditrans,polycis-polyprenyl diphosphate synthase [(2E,6E)-farnesyl diphosphate specific] activity (2); all-trans-decaprenyl-diphosphate synthase activity (2)
